Organism: Homo sapiens
Source: Enrichr library Azimuth 2023
Set type: marker genes of a cell type
Resource: https://azimuth.hubmapconsortium.org/

Genes (9):
- ASCL3 (achaete-scute family bHLH transcription factor 3)
- ATP6V1A (ATPase H+ transporting V1 subunit A)
- CD24 (CD24 molecule)
- CLCNKB (chloride voltage-gated channel Kb)
- GOLM1 (golgi membrane protein 1)
- HEPACAM2 (HEPACAM family member 2)
- SCNN1B (sodium channel epithelial 1 subunit beta)
- SEC11C (SEC11 homolog C, signal peptidase complex subunit)
- TMEM61 (transmembrane protein 61)

Gene set: Lung V2 (HLCA)-ann Level 4-Ionocyte
